Juxtaglomerular Granular Cell (Renin Positive) (id:351)
Homo sapiens, Enrichr library HuBMAP ASCT plus B augmented w RNAseq Coexpression

Set type: marker genes of a cell type
Resource: https://hubmapconsortium.github.io/ccf-asct-reporter/

Genes (100):
- CBLC (Cbl proto-oncogene C)
- SERINC2 (serine incorporator 2)
- CLDN7 (claudin 7)
- CLDN3 (claudin 3)
- TSPAN1 (tetraspanin 1)
- ARHGEF16 (Rho guanine nucleotide exchange factor 16)
- REN (renin)
- EHF (ETS homologous factor)
- TACSTD2 (tumor associated calcium signal transducer 2)
- ANO1 (anoctamin 1)
- EPN3 (epsin 3)
- C1orf116 (chromosome 1 open reading frame 116)
- KRT7 (keratin 7)
- KRT19 (keratin 19)
- IRF6 (interferon regulatory factor 6)
- MAL2 (mal, T cell differentiation protein 2)
- TMEM139 (transmembrane protein 139)
- MLPH (melanophilin)
- KRT18 (keratin 18)
- PKP3 (plakophilin 3)
- ACY1 (aminoacylase 1)
- DSP (desmoplakin)
- RHBDF1 (rhomboid 5 homolog 1)
- FOXA1 (forkhead box A1)
- GOLT1A (golgi transport 1A)
- EPCAM (epithelial cell adhesion molecule)
- MISP (mitotic spindle positioning)
- ERBB3 (erb-b2 receptor tyrosine kinase 3)
- HMGCS2 (3-hydroxy-3-methylglutaryl-CoA synthase 2)
- VTCN1 (V-set domain containing T cell activation inhibitor 1)
- DNAJB3P (DnaJ heat shock protein family (Hsp40) member B3, pseudogene)
- PADI1 (peptidyl arginine deiminase 1)
- PRSS8 (serine protease 8)
- CHMP4C (charged multivesicular body protein 4C)
- TMEM184A (transmembrane protein 184A)
- RAB25 (RAB25, member RAS oncogene family)
- C11orf52 (chromosome 11 open reading frame 52)
- KPNA7 (karyopherin subunit alpha 7)
- TMEM61 (transmembrane protein 61)
- VWA1 (von Willebrand factor A domain containing 1)
- GRHL2 (grainyhead like transcription factor 2)
- NHSL3 (NHS like 3)
- ASS1 (argininosuccinate synthase 1)
- STAP2 (signal transducing adaptor family member 2)
- SLC28A1 (solute carrier family 28 member 1)
- KRT8 (keratin 8)
- C1orf210 (chromosome 1 open reading frame 210)
- PRRG2 (proline rich and Gla domain 2)
- MST1R (macrophage stimulating 1 receptor)
- CARD10 (caspase recruitment domain family member 10)
- SCNN1A (sodium channel epithelial 1 subunit alpha)
- S100A16 (S100 calcium binding protein A16)
- SP6 (Sp6 transcription factor)
- SDC1 (syndecan 1)
- SEMA3F (semaphorin 3F)
- FOLR1 (folate receptor alpha)
- SDC4 (syndecan 4)
- CLDN4 (claudin 4)
- TEAD3 (TEA domain transcription factor 3)
- B3GNT3 (UDP-GlcNAc:betaGal beta-1,3-N-acetylglucosaminyltransferase 3)
- RAB17 (RAB17, member RAS oncogene family)
- RBBP8NL (RBBP8 N-terminal like)
- AP1M2 (adaptor related protein complex 1 subunit mu 2)
- MECOM (MDS1 and EVI1 complex locus)
- SLC44A3 (solute carrier family 44 member 3)
- LAD1 (ladinin 1)
- TMEM125 (transmembrane protein 125)
- AGR2 (anterior gradient 2, protein disulphide isomerase family member)
- TINAGL1 (tubulointerstitial nephritis antigen like 1)
- ITGB6 (integrin subunit beta 6)
- AQP2 (aquaporin 2)
- ADGRG6 (adhesion G protein-coupled receptor G6)
- PRSS22 (serine protease 22)
- ELF3 (E74 like ETS transcription factor 3)
- ACE2 (angiotensin converting enzyme 2)
- KLK6 (kallikrein related peptidase 6)
- OVOL1 (ovo like transcriptional repressor 1)
- TRIM29 (tripartite motif containing 29)
- SOWAHB (sosondowah ankyrin repeat domain family member B)
- JUP (junction plakoglobin)
- NHERF2 (NHERF family PDZ scaffold protein 2)
- LRRC8E (leucine rich repeat containing 8 VRAC subunit E)
- UGT1A6 (UDP glucuronosyltransferase family 1 member A6)
- TMEM54 (transmembrane protein 54)
- KISS1 (KiSS-1 metastasis suppressor)
- NR2F2 (nuclear receptor subfamily 2 group F member 2)
- SLC52A3 (solute carrier family 52 member 3)
- GPR39 (G protein-coupled receptor 39)
- VGLL1 (vestigial like family member 1)
- GDF15 (growth differentiation factor 15)
- RHOD (ras homolog family member D)
- GLOD5 (glyoxalase domain containing 5)
- PRR15L (proline rich 15 like)
- EPS8L2 (EPS8 signaling adaptor L2)
- S100A14 (S100 calcium binding protein A14)
- GRB7 (growth factor receptor bound protein 7)
- TOM1L1 (target of myb1 like 1 membrane trafficking protein)
- GJB3 (gap junction protein beta 3)
- LPIN3 (lipin 3)
- SLC44A4 (solute carrier family 44 member 4)
